# Sox9 (SRY (sex determining region Y)-box 9)

Organism: Mus musculus
Source: RegNetwork

Targets (37):
- Amh (anti-Mullerian hormone)
- Ccn2 (cellular communication network factor 2)
- Cdkn1a (cyclin dependent kinase inhibitor 1A)
- Col10a1 (collagen, type X, alpha 1)
- Col2a1 (collagen, type II, alpha 1)
- Comp (cartilage oligomeric matrix protein)
- Creb1 (cAMP responsive element binding protein 1)
- Ctnnb1 (catenin beta 1)
- Dct (dopachrome tautomerase)
- Dmrt1 (doublesex and mab-3 related transcription factor 1)
- Epha4 (Eph receptor A4)
- Esr1 (estrogen receptor 1 (alpha))
- Foxd3 (forkhead box D3)
- Foxl2 (forkhead box L2)
- Hnf1b (HNF1 homeobox B)
- Irs1 (insulin receptor substrate 1)
- Kpnb1 (karyopherin subunit beta 1)
- Mapk14 (mitogen-activated protein kinase 14)
- Mitf (melanogenesis associated transcription factor)
- Myod1 (myogenic differentiation 1)
- Neurog3 (neurogenin 3)
- Notch1 (notch 1)
- Nr0b1 (nuclear receptor subfamily 0, group B, member 1)
- Nr5a1 (nuclear receptor subfamily 5, group A, member 1)
- Nr5a2 (nuclear receptor subfamily 5, group A, member 2)
- Phc3 (polyhomeotic 3)
- Prkaca (protein kinase, cAMP dependent, catalytic, alpha)
- Prkca (protein kinase C, alpha)
- Pthlh (parathyroid hormone-like peptide)
- Runx2 (runt related transcription factor 2)
- Shh (sonic hedgehog signaling molecule)
- Sirt1 (sirtuin 1)
- Snai2 (snail family zinc finger 2)
- Spry2 (sprouty RTK signaling antagonist 2)
- Tnf (tumor necrosis factor)
- Vnn1 (vanin 1)
- Wt1 (WT1 transcription factor)
